Organism: Mus musculus
Source: Enrichr library MGI Mammalian Phenotype 2017
Set type: genes associated with a phenotype

Genes (38):
- Rnf168 (ring finger protein 168)
- TP53BP2
- Sin3b (transcriptional regulator, SIN3B (yeast))
- Vsx2 (visual system homeobox 2)
- Plk3 (polo like kinase 3)
- Wee1 (WEE 1 homolog 1 (S. pombe))
- Pttg1 (pituitary tumor-transforming gene 1)
- Mdm2 (MDM2 proto-oncogene)
- Bub1b (BUB1B, mitotic checkpoint serine/threonine kinase)
- Parp2 (poly (ADP-ribose) polymerase family, member 2)
- Cacybp (calcyclin binding protein)
- Setd7 (SET domain containing (lysine methyltransferase) 7)
- Mafb (MAF bZIP transcription factor B)
- Kif18a (kinesin family member 18A)
- Chek2 (checkpoint kinase 2)
- Hus1 (HUS1 checkpoint clamp component)
- Cdx2 (caudal type homeobox 2)
- Cdkn1a (cyclin dependent kinase inhibitor 1A)
- Smc1a (structural maintenance of chromosomes 1A)
- Hmgn1 (high mobility group nucleosomal binding domain 1)
- Bub1 (BUB1, mitotic checkpoint serine/threonine kinase)
- Psme3 (proteaseome (prosome, macropain) activator subunit 3 (PA28 gamma, Ki))
- Mbd4 (methyl-CpG binding domain protein 4)
- Trp53 (transformation related protein 53)
- Nbn (nibrin)
- Atm (ataxia telangiectasia mutated)
- Tspyl2 (TSPY-like 2)
- Chek1 (checkpoint kinase 1)
- Parp1 (poly (ADP-ribose) polymerase family, member 1)
- Ift122 (intraflagellar transport 122)
- Bub3 (BUB3 mitotic checkpoint protein)
- Ptpn6 (protein tyrosine phosphatase, non-receptor type 6)
- Sirt1 (sirtuin 1)
- Fancc (Fanconi anemia, complementation group C)
- Trp53bp1 (transformation related protein 53 binding protein 1)
- Syf2 (SYF2 homolog, RNA splicing factor (S. cerevisiae))
- Cdc25a (cell division cycle 25A)
- Rae1 (ribonucleic acid export 1)

Gene set: MP:0004045 abnormal cell cycle checkpoint function
